Organism: Homo sapiens
Source: miEAA, NPInter precursor

microRNAs (2):
hsa-mir-320a, hsa-mir-150

microRNA set: XPNPEP1
